Gene list: GOBP_RESPONSE_TO_PURINE_CONTAINING_COMPOUND
Species: Mus musculus
Database: MSigDB 2026.2.Mm, GO biological process
Description: response to purine-containing compound
Exact source: GO:0014074

Members (167):
Cps1, Gpd1, Adora1, Rap1b, Ryr3, Gata1, Plcg2, Rplp0, Pik3cg, Hcn4, Hcn3, P2ry6, Cacna1s, Hmgcs1, Enpp1, Trpc3, Ssh1, Duox1, Trpm2, Carm1, Npr2, Irs1, Cib2, Acp2, Ryr2,
P2rx4, P2ry1, Rapgef2, Top1, Abcc9, P2rx3, Pde4d, Agxt, Ampd1, Aldh3a1, Pde3a, Itpr2, Hdac1, Kcne1, Slc8a1, Fbp1, Slc6a4, Duox2, Wnt10b, Dgkq, Slc6a3, Hcn1, P2rx2, P2ry12, Nt5e,
Kcnj11, Birc2, Adgrf1, Ins1, Tat, Kcnq1, Kcnj8, Per1, Adss2, Slc26a3, Crtc3, Tmem38b, P2rx1, Hmga1, Dmtn, Trpv1, Crem, Mmp19, Gnal, Slc8a3, Trpa1, Hmgcs2, Ryr1, Cited1, Itpr3,
Stc1, Jun, Selenon, Areg, Prkaa2, Ass1, Gstm7, Fdx1, Creb1, Hsp90b1, Ahr, Ezr, Aanat, Pck1, Itpr1, Ndufs4, Cftr, Braf, Tyr, Sell, Pygm, Rapgef3, Casp1, Oxt, Ada,
Inhbb, Panx1, Tmem38a, Top2b, Atf1, Pax4, Atp5po, Srebf1, Lncbate10, Got1, Ren1, Tlr7, P2rx7, Dusp1, Cdk2, Fbn1, P2rx5, Aqp9, Igfbp5, Pnpt1, Col1a1, Casq2, Vgf, Crhbp, Trpm4,
Cyp27b1, Slc26a6, Crtc1, Rapgef1, Akap7, Hspd1, Sod1, Zfp36l1, Penk, Hcn2, Tifab, Inpp5k, Asph, Pkd2, Adora2a, Pklr, Il1b, Fosb, Gm45837, Eef2k, Cdo1, Akap6, P2rx6, Akap9, Crtc2,
Star, Pik3r1, Aqp1, Bsg, Fkbp1a, Prss2, Rap1a, Alas1, Pdxp, Fos, Dntt, Ccl2, Cad, Slc6a1, Adipoq, Prkaa1, Cnga3
